Disease: Fanconi anemia complementation group O
Species: Danio rerio
Database: Alliance of Genome Resources disease annotations
Description: A Fanconi anemia that has material basis in homozygous mutation in the RAD51C gene on chromosome 17q21-q24.
Identifier: DOID:0111096
Synonyms: FANCO
Parent terms: is a autosomal recessive disease; is a Fanconi anemia
Evidence codes: IEA electronic annotation

Associated genes (1):
- rad51c (RAD51 paralog C): implicated via orthology, IEA based on RAD51C (Hsa)
